# SP7 (Sp7 transcription factor)

Organism: Homo sapiens
Source: ChEA3 tissue library, breast
Content: genes co-expressed with the factor in samples of this tissue

Co-expressed genes (300):
C16orf96, RP11-20I20.1, NDST4, RP11-223J15.2, FRMD7, NDNF, ADGRB3, NDUFA5P11, RPL14P3, FAM27E4, FBXO36P1, NACAP8, LIM2, DMP1, RP11-4M23.7, COL24A1, RP4-539M6.18, RP11-16F15.4, TMEM95, RP11-536C10.13, GPX7, EPHA3, RP11-74M13.3, XPNPEP2, RP11-151M7.1,
RP5-947P14.2, AC113618.2, RP1-261G23.4, CTC-436K13.4, RP1-107N3.1, RP11-439I14.3, RP11-80F22.16, RP11-14N4.1, AP000438.4, LINC02881, RP5-905H7.6, RP11-638L3.4, CTC-311G1.2, CTD-2054H24.1, AGGF1P9, MTCO2P4, GCSHP1, CCNHP1, MTCO1P4, KB-1125A3.14, RP11-56L13.4, BTBD7P2, CTD-2537L20.1, ZNF101P1, RP11-510D21.2,
RP11-252C24.2, CTD-2005D20.1, UQCRHP1, RP11-44N12.4, AC083875.2, OR51A3P, HIGD1AP12, OFD1P5Y, LINC03043, AC084121.14, RP11-651J20.1, RP11-109G23.1, MSX2P1, PKD1L3, CTD-2583A14.1, AKIRIN2P1, RP11-809H16.3, RP11-719L21.1, RPS23P5, OR8K2P, AC093899.3, RP11-1E11.1, RP3-522P13.2, OPN1MW3, RP5-854E16.2,
RP11-312B18.1, RP13-177J6.4, TBC1D3P7, RP11-430L17.1, RP11-341G2.3, RP11-326K13.2, MTND4P29, GS1-165B14.2, AC136896.2, RP11-336F14.1, APLN, RPLP0P1, RP11-215I16.1, RPL23AP88, RP11-18B3.3, RP1-298M8.1, RP3-477O4.5, CUBNP3, OR7E115P, RP11-75N20.2, C1DP4, ACSBG2, SOCS5P1, AHCYP2, TRAV7,
RP11-125O5.2, C1QTNF3, SPO11, BTNL8, LARP1BP3, CYP11A1, RP11-815J4.6, ALOX15P2, CTD-2384B9.1, RP11-1029M24.4, CTC-550M4.1, RP11-1082I11.2, MBD3L1, RP5-878I13.2, RP11-603J24.7, CTB-1048E9.7, NF1P3, OR52B5P, RP11-297B17.2, DPRXP6, AL049758.2, OR4N2, RP11-486M3.2, OR7A5, HMGB1P47,
HHLA2, TSPAN18, RP11-3B12.4, OR56B3P, RPL21P136, RP11-397P13.6, DRC8, CDC14C, GTF2IP8, GLRX3P2, CUBNP1, BCAS2P1, C12orf76, RP11-541E12.1, RP11-453E17.4, ANKRD66, BEST3, RP11-430G17.1, RP11-336N8.4, AC011242.5, GTSF1L, SYNC, SCRN3, MARK2P4, MRM3P2,
CTC-320C6.1, RP11-93L14.1, SLC25A51P2, RP11-104H15.12, RP4-801G22.2, RP11-468N14.12, AC097533.1, RPL9P15, UBE2L2, LRRC17, RP11-797H7.6, CBLIF, ABCB10P1, RP11-533F5.2, RP11-98D18.7, LRRC3B, CTD-2244C20.1, TSPY10, OLFML2B, ST13P21, RP11-382B18.3, HTR3C, IFIT6P, RP5-966M1.4, ZFYVE9P1,
ITGA8, RP11-19N8.6, UBE2Q2P10, CCNB2P1, RP5-925F19.1, CTC-360J11.5, RPS3AP54, TG, AF228730.13, RP11-758G22.1, CDKL3, RP11-47F1.1, FBXW10, DEFB136, OR6C6, EPHA5, ITGB3BP, AC008592.3, CCNL1, GS1-594A7.5, OR2AK2, DNAL1, CPA5, RP11-274M17.1, SPATA20P1,
IL5, AC000367.1, GDI2P1, MYO3B, LINC00680, AF165138.7, WHAMMP3, DEFB122, P3H1, MEMO1P3, ENPEP, RP11-449I17.9, KRT18P9, DCSTAMP, ZNF670-ZNF695, THUMPD1P1, VN1R65P, LRCOL1, BNIP3P18, BP-2171C21.2, TRDV1, ANKRD20A3P, HTN3, GNG3, RP1-302G2.5,
SLC38A6, SLC25A3P2, GAPDHP22, CACNA2D1, OR51B2, KRT8P37, RP11-455G16.1, RP11-74M13.4, VN1R20P, C1orf185, SPP2, EFCAB12, CALR3, PATL2, FTH1P11, GAPT, RP11-983G14.5, KCNA2, PAICSP6, RP11-554D14.1, CAPS2, SYT14P1, ACSM6, GCKR, RP5-1097F14.1,
MXRA5Y, TRHDE, VN1R84P, AMN1, C22orf42, GFAP, C4orf36, HNRNPA1P30, RP5-1100H13.3, MTCO1P22, RPL9P28, SETP10, RP11-701H24.9, AC005041.11, DNM1P47, MIR9-1HG, NPM1P47, SDCBPP2, CDC27P3, KLHL33, PPP5D1P, TPH2, TLR5, SLFN12L, NUGGC,
ZNF546, DNAH12, RAC1P1, SERTAD4BP, HERC2P4, DNAH11, SSU72P6, HHLA1, RP11-438P9.1, ACTR3B, DDX18P5, FAM169BP, RP11-659P15.2, IFNW1, AC073333.1, YME1L1P1, RP11-460E7.8, RP11-44F14.1, U82695.5, HHIPL1, AP3B2, AC019206.1, NOX5, EIF5P1, MYLK3
